microRNA set: eye photoreceptor cell differentiation (GO:0001754)
Species: Mus musculus
Database: miEAA, GO Annotations indirect mature

microRNAs (1):
- mmu-miR-136-5p
